Organism: Rattus norvegicus
Source: Rat Genome Database disease ontology annotations
Evidence codes: ISO sequence orthology; ISS sequence or structural similarity

Genes annotated directly (1):
- Dnmt3b (DNA methyltransferase 3 beta): ISO from OMIM; ISO from ClinVar PMID:10588719; ISO PMID:10647011; 1 more

Disease: immunodeficiency-centromeric instability-facial anomalies syndrome 1
An immunodeficiency-centromeric instability-facial anomalies syndrome characterized by autosomal recessive inheritance, facial dysmorphism and immunoglobulin deficiency of lymphocytes that has material basis in homozygous or compound heterozygous mutation in the DNMT3B gene on chromosome 20q11.2.
Identifier: DOID:0090008
Synonyms: CENTROMERIC INSTABILITY OF CHROMOSOMES 1,9 AND 16 AND IMMUNODEFICIENCY; CIID; ICF1; ICF syndrome 1; IMMUNE DEFICIENCY, VARIABLE, WITH CENTROMERIC INSTABILITY OF CHROMOSOMES 1, 9, AND 16
Parent terms: is a immunodeficiency-centromeric instability-facial anomalies syndrome
